Regulator (lncRNA or gene): snaR
Species: Homo sapiens
Database: LncTarD

Positively regulated targets (2):
- GAB2 (GRB2 associated binding protein 2): Ovarian cancer, cell proliferation(+); PMID 30093110
- TGFB1 (transforming growth factor beta 1): Laryngeal squamous cell carcinoma, cancer progression(+);prognosis; Liver cancer, cell migration(+); PMID 30506952, 31186778
